Relations of Homo sapiens AGPAT4 in MSigDB transcription factor motif sets, through Pathway Commons

AGPAT4 has its expression controlled by ATF2; ATF3; FOXC1; GABPA; GABPB2; GATA3; GFI1; IRF7; JUN; LEF1; LMO2; MAF; MAZ; ONECUT1; PAX4; RUNX1; RUNX2; SMAD1; SMAD3.